Jarid2 (jumonji and AT-rich interaction domain containing 2) (part 4 of 4)
Mus musculus, TFLink, small- and large-scale evidence

Targets, continued:
Setd3, Setd5, Setd6, Setd7, Setdb2, Setmar, Setx, Sez6, Sez6l, Sf1, Sf3a1, Sf3a2, Sf3a3, Sf3b1, Sf3b2, Sf3b3, Sf3b6, Sfi1, Sfmbt1, Sfmbt2, Sfpq, Sfr1, Sfrp1, Sfrp2, Sfrp5,
Sfswap, Sft2d1, Sft2d2, Sfta2, Sfxn2, Sfxn3, Sfxn5, Sgcd, Sgce, Sgcz, Sgf29, Sgip1, Sgk1, Sgk3, Sgms1, Sgms2, Sgo1, Sgo2, Sgo2b, Sgpl1, Sgpp1, Sgpp2, Sgsh, Sgsm1, Sgsm2,
Sgsm3, Sgta, Sgtb, Sh2b1, Sh2b3, Sh2d4a, Sh2d5, Sh3bgrl2, Sh3bp1, Sh3bp2, Sh3bp5, Sh3bp5l, Sh3d19, Sh3gl1, Sh3gl2, Sh3gl3, Sh3glb1, Sh3pxd2a, Sh3pxd2b, Sh3rf1, Sh3rf3, Sh3tc1, Sh3tc2, Sh3yl1, Shank1,
Shank2, Shank3, Sharpin, Shc3, Shc4, Shcbp1, She, Shfl, Shh, Shisa2, Shisa3, Shisa4, Shisa5, Shisa6, Shisa7, Shisa8, Shisa9, Shisal1, Shisal2a, Shisal2b, Shkbp1, Shmt1, Shoc2, Shox2, Shprh,
Shroom1, Shroom2, Shroom3, Shtn1, Siah1a, Siah1b, Siah2, Sidt1, Sidt2, Siglec15, Sigmar1, Sik1, Sik2, Sik3, Sike1, Sil1, Sim1, Sim2, Simc1, Sin3a, Sin3b, Sinhcaf, Sipa1l3, Sir2l1, Siral2,
Sirpa, Sirt1, Sirt2, Sirt3, Sirt4, Siva1, Six1, Six2, Six3, Six5, Six6, Ska1, Skap1, Skap2, Ski, Skic3, Skic8, Skida1, Skil, Skor1, Skor2, Skp2, Slain1, Slain2, Slbp,
Slc10a4, Slc10a4-ps, Slc10a7, Slc11a2, Slc12a4, Slc12a5, Slc12a6, Slc12a8, Slc12a9, Slc13a3, Slc13a5, Slc14a1, Slc15a1, Slc15a4, Slc16a1, Slc16a11, Slc16a12, Slc16a14, Slc16a2, Slc16a3, Slc16a5, Slc16a6, Slc16a9, Slc17a5, Slc17a6,
Slc18a3, Slc18b1, Slc19a1, Slc19a2, Slc19a3, Slc1a1, Slc1a2, Slc1a3, Slc1a4, Slc1a5, Slc1a6, Slc20a1, Slc20a2, Slc22a15, Slc22a16, Slc22a17, Slc22a21, Slc22a23, Slc22a3, Slc22a4, Slc23a2, Slc23a4, Slc24a2, Slc24a3, Slc24a4,
Slc24a5, Slc25a12, Slc25a16, Slc25a17, Slc25a19, Slc25a20, Slc25a21, Slc25a22, Slc25a26, Slc25a27, Slc25a28, Slc25a29, Slc25a3, Slc25a30, Slc25a31, Slc25a33, Slc25a34, Slc25a35, Slc25a36, Slc25a38, Slc25a39, Slc25a4, Slc25a40, Slc25a42, Slc25a43,
Slc25a44, Slc25a48, Slc25a5, Slc25a51, Slc25a53, Slc25a54, Slc26a10, Slc26a11, Slc26a2, Slc26a4, Slc26a5, Slc26a6, Slc26a8, Slc27a2, Slc27a3, Slc27a4, Slc27a6, Slc29a1, Slc29a3, Slc2a1, Slc2a13, Slc2a3, Slc2a6, Slc2a7, Slc30a1,
Slc30a10, Slc30a2, Slc30a3, Slc30a4, Slc30a5, Slc30a6, Slc30a7, Slc31a1, Slc31a2, Slc32a1, Slc33a1, Slc33a2, Slc34a2, Slc35a1, Slc35a2, Slc35a3, Slc35a4, Slc35a5, Slc35b1, Slc35b2, Slc35b3, Slc35b4, Slc35c1, Slc35d1, Slc35d3,
Slc35e1, Slc35e2, Slc35e3, Slc35f1, Slc35f3, Slc35f4, Slc35f6, Slc35g1, Slc35g2, Slc35h1, Slc36a1, Slc36a4, Slc37a1, Slc37a2, Slc37a3, Slc37a4, Slc38a1, Slc38a11, Slc38a12, Slc38a2, Slc38a3, Slc38a6, Slc38a8, Slc38a9, Slc39a10,
Slc39a11, Slc39a13, Slc39a14, Slc39a3, Slc39a6, Slc39a7, Slc39a8, Slc39a9, Slc3a2, Slc40a1, Slc41a1, Slc41a2, Slc43a1, Slc43a2, Slc43a3, Slc44a2, Slc44a3, Slc44a5, Slc45a4, Slc46a2, Slc46a3, Slc47a1, Slc47a2, Slc48a1, Slc49a3,
Slc49a4, Slc4a11, Slc4a1ap, Slc4a2, Slc4a3, Slc4a4, Slc4a7, Slc4a8, Slc50a1, Slc52a2, Slc52a3, Slc5a1, Slc5a11, Slc5a3, Slc5a5, Slc5a6, Slc5a8, Slc60a1, Slc60a2a, Slc60a2b, Slc66a1, Slc66a2, Slc66a3, Slc67a1, Slc67a2,
Slc68a1, Slc68a2, Slc6a11, Slc6a15, Slc6a16, Slc6a17, Slc6a19, Slc6a2, Slc6a20a, Slc6a21, Slc6a3, Slc6a4, Slc6a5, Slc6a7, Slc6a8, Slc6a9, Slc72a1, Slc75a1, Slc7a1, Slc7a10, Slc7a14, Slc7a2, Slc7a4, Slc7a5, Slc7a6,
Slc7a6os, Slc7a7, Slc7a8, Slc8a1, Slc8a3, Slc8b1, Slc9a1, Slc9a2, Slc9a3, Slc9a5, Slc9a7, Slc9a8, Slc9a9, Slc9b1, Slc9b2, Slc9d1, Slco2a1, Slco3a1, Slco4a1, Slco4c1, Slco5a1, Slf1, Slf2, Slfn5, Slfn9,
Slirp, Slit1, Slit2, Slit3, Slitrk2, Slitrk3, Slitrk4, Slitrk5, Slmap, Slpi, Slx1b, Slx4, Slx4ip, Slx9, Smad1, Smad2, Smad3, Smad4, Smad5, Smad6, Smad7, Smad9, Smagp, Smap1, Smap2,
Smarca1, Smarca4, Smarca5, Smarcad1, Smarcal1, Smarcb1, Smarcc1, Smarcc2, Smarcd1, Smarcd2, Smarcd3, Smc1b, Smc2, Smc3, Smc5, Smchd1, Smcr8, Smdt1, Smg1, Smg5, Smg6, Smg7, Smim1, Smim10l1, Smim10l2a,
Smim11, Smim12, Smim13, Smim14, Smim15, Smim19, Smim20, Smim33, Smim45, Smim7, Smim8, Smoc1, Smoc2, Smox, Smpd1, Smpd2, Smpd3, Smpd4, Smpd5, Smpdl3a, Smpdl3b, Sms, Smtn, Smu1, Smurf1,
Smurf2, Smyd2, Smyd3, Smyd4, Snai1, Snai2, Snai3, Snap29, Snap47, Snap91, Snapc1, Snapc3, Snapc4, Snapc5, Snapin, Snca, Sncaip, Sncb, Snd1, Sned1, Snhg11, Snhg16, Snip1, Snn, Snph,
Snrk, Snrnp200, Snrnp25, Snrnp27, Snrnp35, Snrnp40, Snrnp48, Snrnp70, Snrpa, Snrpa1, Snrpb, Snrpb2, Snrpd1, Snrpd2, Snrpd3, Snrpe, Snrpg, Snrpn, Sntb1, Sntb2, Sntg1, Sntg2, Snu13, Snupn, Snurf,
Snw1, Snx1, Snx10, Snx11, Snx12, Snx13, Snx14, Snx15, Snx17, Snx18, Snx19, Snx2, Snx21, Snx22, Snx24, Snx25, Snx27, Snx29, Snx3, Snx30, Snx32, Snx33, Snx5, Snx7, Snx8,
Snx9, Soat1, Soat2, Sobp, Socs2, Socs3, Socs4, Socs7, Sod1, Sohlh2, Son, Sorbs2, Sorcs1, Sorcs2, Sorcs3, Sorl1, Sort1, Sos1, Sos2, Sowaha, Sowahb, Sowahc, Sowahd, Sox1, Sox10,
Sox11, Sox14, Sox17, Sox18, Sox21, Sox30, Sox5, Sox6, Sox7, Sox8, Sox9, Sp1, Sp3, Sp4, Sp5, Sp6, Sp7, Sp8, Sp9, Spaca1, Spaca6, Spaca9, Spag1, Spag16, Spag4,
Spag5, Spag6, Spag9, Sparcl1, Spart, Spast, Spata1, Spata13, Spata17, Spata18, Spata20, Spata22, Spata24, Spata3, Spata31e2, Spata32, Spata33, Spata4, Spata6, Spata6l, Spata7, Spata9, Spats1, Spats2, Spats2l,
Spc25, Spcs1, Spcs2, Spdya, Spdye4b, Specc1, Specc1l, Speg, Spesp1, Spg11, Spg7, Sphk1, Sphk2, Sphkap, Spic, Spice1, Spin1, Spin2c, Spin4, Spink10, Spink2, Spint1, Spire2, Spmap2l, Spmip6,
Spmip8, Spns1, Spns2, Spo11, Spock1, Spock2, Spock3, Spon1, Spon2, Spop, Spopl, Spout1, Spp1, Sppl2b, Sppl3, Spr, Spred1, Spring1, Sprn, Sprtn, Spry1, Spry4, Spryd3, Spryd7, Spsb1,
Spsb3, Spsb4, Spta1, Sptan1, Sptbn1, Sptbn2, Sptbn4, Sptlc1, Sptlc2, Sptssa, Sptssb, Sqor, Sra1, Src, Srcap, Srcin1, Srd5a1, Srd5a2, Srd5a3, Srebf1, Srebf2, Srek1ip1, Srgap1, Srgap2, Srgap3,
Sri, Srl, Srms, Srp14, Srp19, Srp68, Srp9, Srpk2, Srpra, Srprb, Srpx, Srr, Srrd, Srrm1, Srrm2, Srrm3, Srrm4, Srrt, Srsf1, Srsf10, Srsf11, Srsf12, Srsf2, Srsf6, Srsf7,
Srsf9, Srxn1, Ss18, Ss18l1, Ss18l2, Ssbp1, Ssbp2, Ssbp3, Ssbp4, Ssc4d, Ssh2, Ssh3, Ssmem1, Ssna1, Sspn, Sspo, Ssr2, Ssr3, Ssr4, Ssrp1, Sstr1, Sstr2, Sstr4, Ssx2ip, St13,
St14, St18, St3gal2, St3gal3, St3gal4, St3gal5, St3gal6, St6gal1, St6gal2, St6galnac2, St6galnac3, St6galnac4, St6galnac5, St7, St7l, St8sia1, St8sia2, St8sia3, St8sia4, St8sia5, St8sia6, Stab2, Stac, Stac2, Stag1,
Stag2, Stag3, Stam, Stam2, Stambpl1, Stap2, Stard10, Stard13, Stard3, Stard3nl, Stard4, Stard5, Stard6, Stard7, Stard8, Stard9, Stat3, Stat5a, Stat5b, Stat6, Stau1, Stau2, Stbd1, Stc2, Steap1,
Steap2, Steap3, Steap4, Stil, Stip1, Stk10, Stk11, Stk16, Stk24, Stk25, Stk3, Stk31, Stk32a, Stk32b, Stk32c, Stk33, Stk35, Stk36, Stk38l, Stk39, Stk4, Stkld1, Stmn1, Stn1, Stom,
Stoml1, Stoml2, Ston1, Stox1, Stox2, Stpg1, Stpg2, Stpg4, Stra6, Strada, Stradb, Strap, Strbp, Strip2, Strn4, Stt3a, Stt3b, Stum, Stx11, Stx16, Stx17, Stx18, Stx1a, Stx2, Stx4a,
Stx5a, Stx6, Stx8, Stxbp2, Stxbp3, Stxbp4, Stxbp5, Stxbp5l, Stxbp6, Styk1, Styxl1, Sub1, Sucla2, Suclg1, Suco, Suds3, Sufu, Sugct, Sugp1, Sugp2, Sulf1, Sult1d1, Sult2a4, Sult2b1, Sult4a1,
Sult6b1, Sumf1, Sumf2, Sumo2, Sumo3, Sun1, Sun2, Sun3, Supt16, Supt3, Supt4a, Supt6, Supt7l, Supv3l1, Surf1, Surf2, Surf4, Surf6, Susd1, Susd4, Susd5, Suv39h2, Suz12, Sv2b, Sv2c,
Svbp, Svep1, Svil, Svop, Swsap1, Swt1, Sybu, Syce1, Syce2, Sycp2, Sycp2l, Sycp3, Syde1, Syde2, Syk, Sympk, Syn2, Syn3, Sync, Syndig1, Syndig1l, Syne1, Syne2, Syne3, Syne4,
Syngap1, Syngr1, Syngr2, Syngr3, Syngr4, Synj1, Synj2, Synj2bp, Synm, Synpo, Synpo2, Synpr, Sypl2, Sys1, Syt1, Syt10, Syt12, Syt13, Syt14, Syt15, Syt16, Syt2, Syt3, Syt4, Syt5,
Syt6, Syt7, Syt8, Syt9, Syvn1, Szrd1, Szt2, T, Tab1, Tab2, Tac1, Tacc3, Taco1, Tacr1, Tacr2, Tacr3, Tacstd2, Tada1, Tada2a, Tada2b, Tada3, Taf1, Taf10, Taf11, Taf12,
Taf13, Taf15, Taf1a, Taf1b, Taf1c, Taf1d, Taf3, Taf4, Taf4b, Taf5, Taf5l, Taf6, Taf6l, Taf7, Taf7l, Taf7l2, Taf8, Taf9, Taf9b, Tafa2, Tafa3, Tafa4, Tafa5, Tagln, Tagln2,
Tagln3, Tal1, Tal2, Taldo1, Tamalin, Tamm41, Tanc1, Tanc2, Tango6, Tank, Taok1, Taok3, Tap1, Tap2, Tapt1, Tarbp2, Tardbp, Tars1, Tars2, Tas1r1, Tasor, Tasor2, Tasp1, Tatdn1, Tatdn2,
Tatdn3, Tax1bp1, Tbata, Tbc1d1, Tbc1d10a, Tbc1d10b, Tbc1d13, Tbc1d14, Tbc1d15, Tbc1d16, Tbc1d17, Tbc1d19, Tbc1d2, Tbc1d20, Tbc1d22a, Tbc1d24, Tbc1d25, Tbc1d30, Tbc1d31, Tbc1d32, Tbc1d4, Tbc1d5, Tbc1d7, Tbc1d8, Tbc1d9,
Tbc1d9b, Tbca, Tbccd1, Tbce, Tbck, Tbk1, Tbkbp1, Tbl1xr1, Tbl2, Tbl3, Tbpl1, Tbr1, Tbrg1, Tbrg4, Tbx1, Tbx15, Tbx18, Tbx2, Tbx20, Tbx21, Tbx3, Tbx4, Tbx5, Tbxas1, Tcaf1,
Tcaf2, Tcam1, Tcea1, Tcea2, Tceal3, Tceanc, Tceanc2, Tcerg1, Tcerg1l, Tcf12, Tcf24, Tcf25, Tcf4, Tcf7, Tcf7l2, Tcfl5, Tchh, Tchp, Tcirg1, Tcl1, Tcof1, Tcp11l1, Tcta, Tcte2, Tctn1,
Tdh, Tdp1, Tdp2, Tdrd1, Tdrd12, Tdrd3, Tdrd5, Tdrd6, Tdrd7, Tdrd9, Tdrkh, Tead2, Tec, Tecpr1, Tedc1, Tedc2, Teddm2, Tef, Tefm, Tek, Tekt1, Tekt2, Tekt5, Telo2, Tenm1,
Tenm2, Tenm3, Tenm4, Tent2, Tent4a, Tent4b, Tent5a, Tent5b, Tent5d, Terb1, Terb2, Terf1, Terf2, Tert, Tes, Tesc, Tesk1, Tesmin, Tet1, Tet2, Tet3, Tex10, Tex11, Tex12, Tex14,
Tex15, Tex19.1, Tex2, Tex261, Tex264, Tex30, Tex50, Tex9, Tfam, Tfap2b, Tfap2c, Tfap2d, Tfap2e, Tfap4, Tfb1m, Tfb2m, Tfcp2l1, Tfdp2, Tfeb, Tfg, Tfip11, Tfpi2, Tfpt, Tfr2, Tfrc,
Tgds, Tgfa, Tgfb1, Tgfb1i1, Tgfb2, Tgfb3, Tgfbi, Tgfbr1, Tgfbr2, Tgfbr3, Tgfbr3l, Tgfbrap1, Tgm1, Tgm2, Tgs1, Thada, Thap1, Thap11, Thap12, Thap2, Thap4, Thbd, Thbs1, Thbs3, Thbs4,
Them4, Them6, Themis2, Thg1l, Thnsl1, Thnsl2, Thoc1, Thoc3, Thoc6, Thoc7, Thop1, Thpo, Thra, Thrap3, Thrb, Thsd1, Thsd4, Thsd7a, Thsd7b, Thumpd1, Thumpd2, Thumpd3, Thyn1, Tia1, Tial1,
Ticrr, Tifa, Tigar, Tigd2, Timcc, Timm13, Timm17a, Timm17b, Timm21, Timm22, Timm23, Timm44, Timm8b, Timm9, Timmdc1, Timp2, Timp3, Timp4, Tinf2, Tiparp, Tipin, Tiprl, Tirap, Tjp1, Tjp2,
Tjp3, Tk1, Tk2, Tktl2, Tlcd1, Tlcd2, Tlcd3a, Tlcd3b, Tlcd4, Tlcd5, Tle1, Tle2, Tle3, Tle4, Tle6, Tll1, Tll2, Tln1, Tlr5, Tlx2, Tlx3, Tm2d1, Tm2d2, Tm2d3, Tm6sf1,
Tm6sf2, Tm7sf2, Tm9sf1, Tm9sf2, Tm9sf3, Tm9sf4, Tma16, Tma7, Tmbim4, Tmbim6, Tmc4, Tmc6, Tmc7, Tmc8, Tmcc1, Tmcc2, Tmcc3, Tmco1, Tmed2, Tmed3, Tmed4, Tmed5, Tmed6, Tmed7, Tmed8,
Tmed9, Tmeff1, Tmeff2, Tmem101, Tmem106b, Tmem106c, Tmem108, Tmem11, Tmem115, Tmem116, Tmem117, Tmem119, Tmem120a, Tmem120b, Tmem121, Tmem121b, Tmem123, Tmem125, Tmem126a, Tmem126b, Tmem127, Tmem128, Tmem129, Tmem130, Tmem131,
Tmem131l, Tmem132a, Tmem132b, Tmem132c, Tmem132d, Tmem132e, Tmem135, Tmem139, Tmem141, Tmem143, Tmem144, Tmem145, Tmem147, Tmem14a, Tmem14c, Tmem150a, Tmem150c, Tmem151a, Tmem154, Tmem161a, Tmem163, Tmem164, Tmem165, Tmem167b, Tmem168,
Tmem169, Tmem170, Tmem170b, Tmem171, Tmem175, Tmem177, Tmem178, Tmem178b, Tmem179, Tmem179b, Tmem183a, Tmem184b, Tmem185a, Tmem186, Tmem19, Tmem191, Tmem196, Tmem198, Tmem198b, Tmem200b, Tmem200c, Tmem201, Tmem203, Tmem208, Tmem209,
Tmem214, Tmem215, Tmem216, Tmem217, Tmem219, Tmem220, Tmem221, Tmem222, Tmem223, Tmem229a, Tmem229b, Tmem230, Tmem232, Tmem233, Tmem235, Tmem237, Tmem242, Tmem243, Tmem245, Tmem248, Tmem25, Tmem255a, Tmem256, Tmem258, Tmem259,
Tmem26, Tmem260, Tmem263, Tmem266, Tmem267, Tmem270, Tmem271rt, Tmem275, Tmem33, Tmem35a, Tmem35b, Tmem37, Tmem38a, Tmem39a, Tmem39b, Tmem40, Tmem41b, Tmem42, Tmem43, Tmem44, Tmem45a, Tmem45b, Tmem51, Tmem53, Tmem54,
Tmem59, Tmem59l, Tmem60, Tmem62, Tmem63a, Tmem63b, Tmem63c, Tmem64, Tmem65, Tmem68, Tmem70, Tmem74b, Tmem79, Tmem80, Tmem86a, Tmem87b, Tmem88, Tmem8b, Tmem9, Tmem91, Tmem94, Tmem97, Tmem98, Tmem9b, Tmf1,
Tmie, Tmod1, Tmod2, Tmod3, Tmpo, Tmprss12, Tmprss13, Tmprss2, Tmprss3, Tmtc1, Tmtc2, Tmtc3, Tmtc4, Tmub1, Tmub2, Tmx1, Tmx2, Tmx4, Tnc, Tnfaip1, Tnfaip2, Tnfaip3, Tnfaip8, Tnfaip8l1, Tnfaip8l2,
Tnfaip8l3, Tnfrsf11a, Tnfrsf11b, Tnfrsf12a, Tnfrsf13c, Tnfrsf19, Tnfrsf1a, Tnfrsf1b, Tnfrsf21, Tnfrsf22, Tnfrsf25, Tnfrsf8, Tnfsf11, Tnfsf9, Tnik, Tnip2, Tnk1, Tnk2, Tnks2, Tnnt1, Tnpo1, Tnpo2, Tnpo3, Tnrc18, Tnrc6a,
Tnrc6c, Tns1, Tns3, Tob1, Tob2, Toe1, Togaram1, Tom1l1, Tom1l2, Tomm20, Tomm20l, Tomm22, Tomm34, Tomm40, Tomm5, Tomm6, Tomm7, Top1, Top1mt, Top2a, Top2b, Top3b, Top6bl, Topaz1, Topbp1,
Tor1a, Tor1aip1, Tor1aip2, Tor1b, Tor2a, Tor3a, Tox, Tox2, Tox3, Tox4, Tpbg, Tpbgl, Tpcn1, Tpcn2, Tpd52, Tpd52l1, Tpd52l2, Tpgs2, Tph1, Tph2, Tpi1, Tpk1, Tpm1, Tpm2, Tpm3,
Tpmt, Tppp, Tpr, Tpra1, Tprg1l, Tprn, Tpst1, Tpst2, Tpt1, Tpx2, Tra2a, Tra2b, Trabd, Trabd2b, Tradd, Traf1, Traf3, Traf5, Traf6, Traf7, Trafd1, Traip, Trak2, Tram1, Tram2,
Trank1, Trap1, Trappc10, Trappc11, Trappc12, Trappc13, Trappc14, Trappc2b, Trappc2l, Trappc3, Trappc4, Trappc5, Trappc6a, Trappc6b, Trappc8, Trappc9, Trarg1, Trav3-1, Trbj2-4, Trbj2-5, Trbj2-7, Trbv16, Trdmt1, Trf, Trh,
Trhde, Triap1, Trib1, Trib2, Trib3, Tril, Trim13, Trim14, Trim17, Trim2, Trim23, Trim26, Trim27, Trim28, Trim3, Trim32, Trim36, Trim44, Trim46, Trim47, Trim50, Trim52, Trim59, Trim6, Trim62,
Trim63, Trim67, Trim68, Trim7, Trim71, Trim8, Trim80, Trim9, Trio, Trip12, Trip13, Trip4, Triqk, Trir, Trit1, Trmo, Trmt1, Trmt10a, Trmt10b, Trmt10c, Trmt11, Trmt112, Trmt13, Trmt1l, Trmt44,
Trmt5, Trmt6, Trmt61a, Trmt9b, Trmu, Trnau1ap, Trnp1, Trnt1, Troap, Trp53, Trp53bp1, Trp53bp2, Trp53i11, Trp53i13, Trp53inp1, Trp53inp2, Trp53rka, Trp53rkb, Trp73, Trpa1, Trpc3, Trpc4, Trpc4ap, Trpc5, Trpc6,
Trpc7, Trpm1, Trpm2, Trpm3, Trpm5, Trpm6, Trpm7, Trpm8, Trpt1, Trpv2, Trpv4, Trpv5, Trrap, Trub2, Tsacc, Tsc2, Tsc22d1, Tsc22d2, Tsc22d3, Tsc22d4, Tsen15, Tsen2, Tsen34, Tsen54, Tsfm,
Tsg101, Tsga10, Tshr, Tshz1, Tshz2, Tshz3, Tsku, Tsn, Tsnax, Tsnaxip1, Tspan1, Tspan11, Tspan12, Tspan14, Tspan15, Tspan17, Tspan18, Tspan2, Tspan3, Tspan33, Tspan4, Tspan5, Tspan6, Tspan9, Tspoap1,
Tspyl3, Tsr1, Tsr3, Tssk3, Tssk6, Tstd2, Tstd3, Ttbk1, Ttc1, Ttc12, Ttc13, Ttc14, Ttc16, Ttc17, Ttc21a, Ttc21b, Ttc24, Ttc28, Ttc32, Ttc33, Ttc34, Ttc38, Ttc39a, Ttc39b, Ttc39c,
Ttc39d, Ttc4, Ttc41, Ttc5, Ttc7, Ttc7b, Ttc8, Ttc9, Ttc9b, Ttc9c, Ttf1, Tti1, Tti2, Ttk, Ttll1, Ttll10, Ttll11, Ttll12, Ttll13, Ttll4, Ttll5, Ttll7, Ttll8, Ttpal, Ttyh1,
Ttyh2, Ttyh3, Tub, Tuba3a, Tuba4a, Tuba8, Tubb2a, Tubb2b, Tubb3, Tubb4b, Tubb6, Tubd1, Tube1, Tubg1, Tubg2, Tubgcp3, Tubgcp4, Tubgcp5, Tubgcp6, Tufm, Tulp4, Tunar, Tusc1, Tusc2, Tut1,
Tut4, Tut7, Tvp23a, Tvp23b, Twf2, Twist1, Twnk, Twsg1, Txn1, Txn2, Txndc12, Txndc15, Txndc16, Txndc17, Txndc5, Txndc9, Txnip, Txnl1, Txnl4a, Txnl4b, Txnrd1, Txnrd2, Tymp, Tyms, Tyro3,
Tysnd1, Tyw1, Tyw3, Tyw5, Tzmp1, U2af1, U2af2, U2surp, Uaca, Uap1, Uap1l1, Uba2, Uba5, Uba52, Uba6, Ubac1, Ubac2, Ubald1, Ubald2, Ubap1l, Ubap2, Ubash3a, Ubash3b, Ubc, Ubd,
Ube2b, Ube2c, Ube2d1, Ube2d3, Ube2e1, Ube2e2, Ube2e3, Ube2f, Ube2g2, Ube2h, Ube2i, Ube2j1, Ube2j2, Ube2l3, Ube2l6, Ube2m, Ube2n, Ube2q1, Ube2q2, Ube2ql1, Ube2r2, Ube2s, Ube2t, Ube2v1, Ube2z,
Ube3a, Ube3b, Ube3c, Ube3d, Ube4a, Ube4b, Ubfd1, Ubiad1, Ubl3, Ubl5, Ubl7, Ublcp1, Ubn1, Ubn2, Ubox5, Ubp1, Ubqln1, Ubqln4, Ubr1, Ubr2, Ubr4, Ubtd1, Ubtd2, Ubxn1, Ubxn10,
Ubxn11, Ubxn2a, Ubxn2b, Ubxn4, Ubxn6, Ubxn7, Ubxn8, Uchl1, Uchl3, Uchl5, Uck1, Uck2, Uckl1, Ucp1, Ucp2, Uevld, Ufl1, Ufsp2, Ugdh, Uggt1, Uggt2, Ugp2, Ugt2b34, Ugt8a, Uhmk1,
Uhrf1, Uhrf2, Uimc1, Ulk1, Ulk2, Ulk3, Ulk4, Umad1, Umps, Unc119, Unc119b, Unc13a, Unc13b, Unc13c, Unc13d, Unc45a, Unc45b, Unc5a, Unc5b, Unc5c, Unc5cl, Unc5d, Unc79, Unc80, Unc93b1,
Uncx, Ung, Unk, Unkl, Upb1, Upf3a, Upk2, Upk3a, Upk3bl, Upp1, Upp2, Uqcc2, Uqcc4, Uqcc6, Uqcr10, Uqcrc1, Uqcrc2, Uqcrfs1, Uqcrh, Uqcrq, Urad, Urah, Urb1, Urb2, Urgcp,
Urod, Uros, Usb1, Use1, Usf1, Usf2, Ush1g, Uso1, Usp1, Usp10, Usp11, Usp12, Usp13, Usp14, Usp15, Usp16, Usp18, Usp19, Usp2, Usp20, Usp21, Usp24, Usp25, Usp27x, Usp28,
Usp3, Usp30, Usp31, Usp32, Usp33, Usp34, Usp35, Usp37, Usp38, Usp4, Usp40, Usp42, Usp43, Usp45, Usp46, Usp47, Usp48, Usp49, Usp5, Usp53, Usp6nl, Usp8, Uspl1, Ust, Utp11,
Utp14b, Utp15, Utp20, Utp23, Utp25, Utp3, Utp4, Uvrag, Uvssa, Uxs1, Uxt, Vac14, Vamp2, Vamp4, Vangl1, Vangl2, Vapa, Vapb, Vash1, Vash2, Vat1, Vat1l, Vav2, Vav3, Vax1,
Vax2, Vcan, Vcf1, Vcf2, Vcl, Vdac1, Vdac2, Vdac3, Vdr, Vegfa, Vegfb, Vegfc, Vezf1, Vezt, Vgf, Vgll2, Vgll3, Vgll4, Vhl, Vill, Vim, Vipas39, Vipr1, Vipr2, Vkorc1,
Vldlr, Vma12, Vma22, Vmac, Vmn1r4, Vmp1, Vopp1, Vpreb1a, Vps11, Vps13a, Vps13b, Vps13d, Vps16, Vps18, Vps25, Vps26a, Vps28, Vps29, Vps33a, Vps33b, Vps35, Vps36, Vps37a, Vps37b, Vps37c,
Vps37d, Vps45, Vps4a, Vps4b, Vps50, Vps51, Vps53, Vps54, Vps72, Vps8, Vps9d1, Vrk1, Vrk2, Vrk3, Vrtn, Vsig10, Vsir, Vsnl1, Vstm2a, Vstm2b, Vstm2l, Vstm4, Vsx1, Vsx2, Vta1,
Vti1b, Vwa2, Vwa3b, Vwa5b1, Vwa5b2, Vwa8, Vwc2, Vwc2l, Vwf, Wac, Wapl, Wars1, Wars2, Wasf1, Wasf2, Washc1, Washc2, Washc4, Washc5, Wbp11, Wbp1l, Wbp2, Wbp4, Wdfy1, Wdfy2,
Wdhd1, Wdpcp, Wdr11, Wdr12, Wdr17, Wdr18, Wdr25, Wdr26, Wdr31, Wdr33, Wdr35, Wdr36, Wdr37, Wdr38, Wdr4, Wdr41, Wdr45b, Wdr48, Wdr5, Wdr53, Wdr54, Wdr59, Wdr6, Wdr62, Wdr7,
Wdr70, Wdr72, Wdr73, Wdr74, Wdr75, Wdr77, Wdr81, Wdr82, Wdr83, Wdr83os, Wdr90, Wdr91, Wdr93, Wdr95, Wdsub1, Wdtc1, Wee1, Wee2, Wfdc10, Wfdc17, Wfdc2, Wfdc3, Wfikkn2, Wfs1, Whr1,
Whrn, Wif1, Wipf1, Wipf2, Wipf3, Wipi1, Wipi2, Wiz, Wls, Wnk1, Wnk2, Wnk4, Wnt1, Wnt10a, Wnt10b, Wnt11, Wnt16, Wnt2, Wnt2b, Wnt3, Wnt3a, Wnt4, Wnt5a, Wnt5b, Wnt6,
Wnt7a, Wnt7b, Wnt8a, Wnt8b, Wnt9a, Wnt9b, Wrap53, Wrap73, Wrn, Wrnip1, Wsb1, Wsb2, Wscd1, Wscd2, Wtap, Wwc2, Wwox, Wwp1, Wwtr1, Xkr4, Xkr6, Xkr7, Xkr8, Xpnpep1, Xpnpep3,
Xpo4, Xpo5, Xpo6, Xpo7, Xpot, Xrcc2, Xrcc3, Xrn1, Xrn2, Xrra1, Xtbd1, Xxylt1, Xylt2, Yae1d1, Yaf2, Yap1, Yars1, Yars2, Ybx1, Ybx2, Ydjc, Yeats4, Yes1, Yif1a, Yif1b,
Yipf1, Yipf2, Yipf3, Yipf4, Yipf5, Yipf6, Yjefn3, Yju2, Yju2b, Ykt6, Ylpm1, Ypel1, Yrdc, Ythdf1, Ythdf2, Ythdf3, Ywhae, Ywhah, Ywhaq, Ywhaz, Yy1, Yy2, Zap70, Zar1, Zbed3,
Zbed4, Zbed6, Zbp1, Zbtb1, Zbtb10, Zbtb14, Zbtb16, Zbtb17, Zbtb18, Zbtb20, Zbtb21, Zbtb24, Zbtb25, Zbtb26, Zbtb32, Zbtb33, Zbtb34, Zbtb35, Zbtb37, Zbtb38, Zbtb39, Zbtb4, Zbtb40, Zbtb42, Zbtb43,
Zbtb44, Zbtb45, Zbtb46, Zbtb47, Zbtb48, Zbtb49, Zbtb5, Zbtb6, Zbtb7a, Zbtb7b, Zbtb7c, Zbtb8b, Zbtb9, Zc2hc1a, Zc2hc1c, Zc3h10, Zc3h11a, Zc3h12a, Zc3h12c, Zc3h12d, Zc3h13, Zc3h14, Zc3h15, Zc3h18, Zc3h3,
Zc3h4, Zc3h6, Zc3h7a, Zc3h8, Zc3hav1, Zc3hc1, Zcchc10, Zcchc14, Zcchc17, Zcchc18, Zcchc2, Zcchc3, Zcchc4, Zcchc7, Zcchc8, Zcrb1, Zcwpw1, Zdbf2, Zdhhc12, Zdhhc13, Zdhhc14, Zdhhc16, Zdhhc18, Zdhhc2, Zdhhc20,
Zdhhc21, Zdhhc22, Zdhhc23, Zdhhc3, Zdhhc4, Zdhhc5, Zdhhc6, Zdhhc7, Zdhhc8, Zeb1, Zeb2, Zer1, Zfand1, Zfand2a, Zfand2b, Zfand4, Zfand5, Zfas1, Zfat, Zfc3h1, Zfhx2, Zfhx3, Zfhx4, Zfp101, Zfp105,
Zfp106, Zfp109, Zfp11, Zfp110, Zfp113, Zfp114, Zfp119a, Zfp12, Zfp128, Zfp13, Zfp141, Zfp143, Zfp146, Zfp148, Zfp157, Zfp169, Zfp174, Zfp180, Zfp185, Zfp189, Zfp2, Zfp202, Zfp207, Zfp213, Zfp217,
Zfp219, Zfp235, Zfp236, Zfp24, Zfp248, Zfp26, Zfp263, Zfp266, Zfp275, Zfp276, Zfp277, Zfp280b, Zfp280c, Zfp280d, Zfp282, Zfp286, Zfp287, Zfp292, Zfp316, Zfp318, Zfp319, Zfp322a, Zfp326, Zfp329, Zfp334,
Zfp335, Zfp341, Zfp346, Zfp35, Zfp354a, Zfp354b, Zfp354c, Zfp36, Zfp362, Zfp367, Zfp369, Zfp36l1, Zfp37, Zfp382, Zfp383, Zfp384, Zfp385a, Zfp385b, Zfp386, Zfp39, Zfp395, Zfp398, Zfp407, Zfp41, Zfp410,
Zfp414, Zfp420, Zfp422, Zfp423, Zfp426, Zfp438, Zfp444, Zfp446, Zfp451, Zfp457, Zfp458, Zfp46, Zfp462, Zfp467, Zfp473, Zfp488, Zfp503, Zfp507, Zfp51, Zfp511, Zfp512b, Zfp513, Zfp516, Zfp518a, Zfp518b,
Zfp521, Zfp523, Zfp524, Zfp532, Zfp536, Zfp551, Zfp553, Zfp558, Zfp560, Zfp563, Zfp566, Zfp568, Zfp57, Zfp575, Zfp579, Zfp58, Zfp580, Zfp583, Zfp592, Zfp597, Zfp598, Zfp60, Zfp606, Zfp608, Zfp609,
Zfp61, Zfp612, Zfp617, Zfp618, Zfp619, Zfp62, Zfp623, Zfp629, Zfp638, Zfp639, Zfp64, Zfp641, Zfp646, Zfp648, Zfp652, Zfp653, Zfp655, Zfp661, Zfp663, Zfp664, Zfp667, Zfp668, Zfp672, Zfp68, Zfp688,
Zfp691, Zfp692, Zfp697, Zfp7, Zfp703, Zfp706, Zfp707, Zfp708, Zfp709, Zfp710, Zfp712, Zfp715, Zfp729a, Zfp729b, Zfp738, Zfp74, Zfp740, Zfp746, Zfp747, Zfp748, Zfp750, Zfp760, Zfp763, Zfp764l1, Zfp768,
Zfp770, Zfp777, Zfp784, Zfp786, Zfp787, Zfp788, Zfp790, Zfp791, Zfp800, Zfp804a, Zfp804b, Zfp810, Zfp819, Zfp82, Zfp820, Zfp821, Zfp827, Zfp839, Zfp853, Zfp865, Zfp866, Zfp871, Zfp872, Zfp879, Zfp882,
Zfp9, Zfp90, Zfp92, Zfp93, Zfp936, Zfp938, Zfp94, Zfp940, Zfp948, Zfp956, Zfp961, Zfp963, Zfp974, Zfp988, Zfp994, Zfp995, Zfpl1, Zfpm1, Zfpm2, Zfr, Zfyve1, Zfyve16, Zfyve19, Zfyve26, Zfyve28,
Zfyve9, Zgpat, Zgrf1, Zhx1, Zhx2, Zhx3, Zic1, Zic4, Zic5, Zim1, Zkscan1, Zkscan16, Zkscan17, Zkscan2, Zkscan3, Zkscan4, Zkscan8, Zmat3, Zmat4, Zmat5, Zmiz1, Zmpste24, Zmym1, Zmym2, Zmym3,
Zmym5, Zmym6, Zmynd10, Zmynd11, Zmynd12, Zmynd15, Zmynd19, Zmynd8, Znfx1, Zng1, Znhit3, Znhit6, Znrd2, Znrf1, Znrf2, Znrf3, Znrf4, Zp3, Zpbp, Zpbp2, Zpr1, Zranb1, Zranb2, Zranb3, Zrsr2,
Zrsr2-ps1, Zscan12, Zscan2, Zscan21, Zscan22, Zscan26, Zscan29, Zswim1, Zswim5, Zswim8, Zswim9, Zup1, Zw10, Zwilch, Zyg11a, Zyg11b, Zyx, Zzef1, Zzz3
